Disease: nicotine dependence
Species: Rattus norvegicus
Database: Rat Genome Database disease ontology annotations
Description: A substance dependence that is characterized by a physical dependence on nicotine.
Identifier: DOID:0050742
Synonyms: Nicotine Use Disorder; Tobacco Dependence; tobacco use disorder
Parent terms: is a substance dependence
Evidence codes: IAGP association of genotype and phenotype; IDA direct assay; IEP expression pattern; IMP mutant phenotype; ISO sequence orthology

Genes annotated directly (79):
- Dbi (diazepam binding inhibitor, acyl-CoA binding protein): ISO PMID:11750077
- Fignl1 (fidgetin-like 1): susceptibility, ISO PMID:16740595
- Ngf (nerve growth factor): ISO PMID:34508846
- Drd4 (dopamine receptor D4): susceptibility, ISO PMID:31903031
- Adra2a (adrenoceptor alpha 2A): susceptibility, ISO PMID:17612790
- Lhb (luteinizing hormone subunit beta): ISO from CTD PMID:12893845
- Pnoc (prepronociceptin): IEP PMID:27430399
- Egfr (epidermal growth factor receptor): IEP PMID:21475988
- Bdnf (brain-derived neurotrophic factor): IEP PMID:25155311; ISO from CTD PMID:17186223; ISO PMID:33242460
- Dhrs7 (dehydrogenase/reductase 7): ISO from CTD PMID:29216386
- Htr1b (5-hydroxytryptamine receptor 1B): sexual dimorphism, ISO PMID:28923721
- Nr3c1 (nuclear receptor subfamily 3, group C, member 1): ISO PMID:23543128
- Chrna6 (cholinergic receptor nicotinic alpha 6 subunit): ISO PMID:18704094; ISO from CTD PMID:20418888 | susceptibility, ISO PMID:28851948
- Ncam1 (neural cell adhesion molecule 1): susceptibility, ISO PMID:17085484
- Chrna5 (cholinergic receptor nicotinic alpha 5 subunit): ISO from CTD PMID:18414406; ISO PMID:21618602 | severity, ISO PMID:27663783; ISO PMID:29993116 | susceptibility, ISO PMID:19706762; ISO PMID:20587604; ISO PMID:29621993
- Tlr3 (toll-like receptor 3): ISO PMID:20935192
- Slc7a11 (solute carrier family 7 member 11): IEP PMID:29753887
- Oprl1<m1Hubr>: IAGP PMID:34854073
- Tph1 (tryptophan hydroxylase 1): ISO PMID:15635702
- Il6 (interleukin 6): ISO from CTD PMID:28864214
- Npy2r (neuropeptide Y receptor Y2): IEP PMID:21195134 | sexual dimorphism, ISO PMID:20811389
- Ddr2 (discoidin domain receptor tyrosine kinase 2): ISO from CTD PMID:29216386
- Chrna3 (cholinergic receptor nicotinic alpha 3 subunit): ISO from CTD PMID:18414406 | severity, ISO PMID:27663783; ISO PMID:29993116 | susceptibility, ISO PMID:19706762; ISO PMID:21312287; ISO PMID:21747048; 1 more
- Comt (catechol-O-methyltransferase): ISO PMID:21423427; ISO PMID:24902721 | onset, ISO PMID:17206495 | sexual dimorphism, ISO PMID:16499480 | susceptibility, ISO PMID:16395295; ISO PMID:20188797; ISO PMID:21312287; 1 more | treatment, ISO PMID:16876132
- Drd2 (dopamine receptor D2): ISO PMID:17108814; ISO from CTD PMID:18579413 | susceptibility, ISO PMID:17085484; ISO PMID:22382052 | treatment, ISO PMID:17654295
- Apbb1 (amyloid beta precursor protein binding family B member 1): susceptibility, ISO PMID:18777128
- Rptor (regulatory associated protein of MTOR, complex 1): ISO from CTD PMID:18438686 | susceptibility, ISO PMID:18438686
- Lcp1 (lymphocyte cytosolic protein 1): ISO from CTD PMID:18438686 | susceptibility, ISO PMID:18438686
- Creb1 (cAMP responsive element binding protein 1): ISO PMID:20047710 | treatment, ISO PMID:19212318
- Ntrk2 (neurotrophic receptor tyrosine kinase 2): IEP PMID:16794563; ISO PMID:16713586; ISO PMID:18534558; 2 more
- Htr2a (5-hydroxytryptamine receptor 2A): severity, ISO PMID:25366721; ISO PMID:28900078 | treatment, IMP PMID:22342986
- Rapgef3 (Rap guanine nucleotide exchange factor 3): ISO PMID:15274052
- Hcrt (hypocretin neuropeptide precursor): ISO PMID:22846875
- Egln2 (egl-9 family hypoxia-inducible factor 2): ISO from CTD PMID:20418890
- Ahr (aryl hydrocarbon receptor): ISO from CTD PMID:25482063
- Grm5 (glutamate metabotropic receptor 5): ISO PMID:23248277
- Lysmd3 (LysM domain containing 3): ISO from CTD PMID:18438686
- Plekhg1 (pleckstrin homology and RhoGEF domain containing G1): ISO from CTD PMID:18438686
- Il1rn (interleukin 1 receptor antagonist): treatment, ISO PMID:10792346
- Cyp2b3 (cytochrome P450, family 2, subfamily b, polypeptide 3): ISO from CTD PMID:20418888 | susceptibility, ISO PMID:25489907 | treatment, ISO PMID:17223085; ISO PMID:17654295; ISO PMID:26153084
- Nrg1 (neuregulin 1): sexual dimorphism, ISO PMID:27353026
- Fosb (FosB proto-oncogene, AP-1 transcription factor subunit): IEP PMID:17333132; ISO PMID:17468183
- Pomc (proopiomelanocortin): ISO PMID:29871818
- Oprm1 (opioid receptor, mu 1): disease progression, ISO PMID:19959688
- Hint1 (histidine triad nucleotide binding protein 1): ISO from CTD PMID:20514075
- Chrnb3 (cholinergic receptor nicotinic beta 3 subunit): ISO PMID:18704094; ISO from CTD PMID:20418888; ISO PMID:24731518 | susceptibility, ISO PMID:28851948; ISO PMID:34368810
- Ddc (dopa decarboxylase): susceptibility, ISO PMID:15879433; ISO PMID:16740595; ISO PMID:17184203
- Ttc12 (tetratricopeptide repeat domain 12): ISO PMID:25273375 | susceptibility, ISO PMID:17085484; ISO PMID:21168125; ISO PMID:30104163
- Mir218-2 (microRNA 218-2): ISO from CTD PMID:28864214
- Htr2c (5-hydroxytryptamine receptor 2C): treatment, IDA PMID:22342986
- Pitrm1 (pitrilysin metallopeptidase 1): ISO from CTD PMID:29216386
- Rad52 (RAD52 DNA repair protein): susceptibility, ISO PMID:26629180
- Oprl1 (opioid related nociceptin receptor 1): IAGP PMID:34854073; IMP PMID:34854073
- Chrm5 (cholinergic receptor, muscarinic 5): susceptibility, ISO PMID:17608938
- Apc2 (APC regulator of WNT signaling pathway 2): ISO PMID:35170441
- Arrb2 (arrestin, beta 2): ISO PMID:25450229 | severity, ISO PMID:17579607
- Ankk1 (ankyrin repeat and kinase domain containing 1): ISO PMID:25273375 | onset, ISO PMID:21936764 | susceptibility, ISO PMID:17085484; ISO PMID:18354387; ISO PMID:22382052; 1 more | treatment, ISO PMID:21540761
- Slc1a2 (solute carrier family 1 member 2): IEP PMID:29753887; ISO PMID:33242460 | treatment, IDA PMID:27060486
- Npy1r (neuropeptide Y receptor Y1): ISO PMID:22309839
- Gabbr2 (gamma-aminobutyric acid type B receptor subunit 2): IEP PMID:16794563; ISO from CTD; ISO from OMIM; 1 more | susceptibility, ISO PMID:19763258
- Pdyn (prodynorphin): IEP PMID:27430399
- H19 (H19 imprinted maternally expressed transcript): ISO from CTD PMID:32739445
- Arvcf (ARVCF, delta catenin family member): ISO from CTD PMID:38025780
- Gabbr1 (gamma-aminobutyric acid type B receptor subunit 1): susceptibility, ISO PMID:19763258
- Nts (neurotensin): ameliorates, IDA PMID:18687313
- Galr1 (galanin receptor 1): susceptibility, ISO PMID:21430647
- Chrna4 (cholinergic receptor nicotinic alpha 4 subunit): ISO from CTD; ISO from ClinVar PMID:20016990; ISO PMID:33242460 | susceptibility, ISO from OMIM
- Gdnf (glial cell derived neurotrophic factor): IEP PMID:25155311; ISO PMID:34508846
- Cck (cholecystokinin): susceptibility, ISO PMID:11509018
- Rabep2 (rabaptin, RAB GTPase binding effector protein 2): IEP PMID:9789813
- Htr1a (5-hydroxytryptamine receptor 1A): treatment, IEP PMID:22921986
- Fos (Fos proto-oncogene, AP-1 transcription factor subunit): IEP PMID:22048468; IEP PMID:9789813 | treatment, IEP PMID:15026155; ISO PMID:26169054
- Grin2b (glutamate ionotropic receptor NMDA type subunit 2B): severity, ISO PMID:28900078
- Chrnb2 (cholinergic receptor nicotinic beta 2 subunit): ISO PMID:33242460
- Htr3a (5-hydroxytryptamine receptor 3A): ISO PMID:23290502; ISO PMID:24590108; ISO PMID:30405098; 1 more
- Nrxn3 (neurexin 3): ISO PMID:25450229 | ameliorates, ISO PMID:22716474 | severity, ISO PMID:19658047
- Chrnb4 (cholinergic receptor nicotinic beta 4 subunit): ISO from CTD PMID:29666375 | susceptibility, ISO PMID:22042774
- Slc6a3 (solute carrier family 6 member 3): ISO from CTD; ISO from OMIM; ISO from ClinVar PMID:25741868; 1 more | severity, ISO PMID:25526961
- Chrna7 (cholinergic receptor nicotinic alpha 7 subunit): ISO from CTD PMID:24289814; ISO PMID:33242460

Shown not to apply (2):
- Chrnb3 : no association, ISO PMID:19482438
- Oprm1 : no association, ISO PMID:26042510
